Organism: Gallus gallus
Source: Gene Ontology annotations
Aspect: biological process
Evidence codes: IBA biological aspect of ancestor; IEA electronic annotation

Genes annotated directly (3):
- IMPACT (impact RWD domain protein): involved in, IBA; IEA
- EIF2AK4 (eukaryotic translation initiation factor 2 alpha kinase 4): involved in, IEA
- GCN1 (GCN1, eIF2 alpha kinase activator homolog): involved in, IEA

GO term: GCN2-mediated signaling
A series of reactions in which a signal is passed on to downstream proteins within the cell via GCN2 (also known as EIF2AK4), an intracellular protein kinase that is activated by stress signals, such as amino acid starvation.
Identifier: GO:0140469
Synonyms: EIF2AK4-mediated signaling
Parent terms: is a integrated stress response signaling
